CENP-A containing chromatin
Homo sapiens, Gene Ontology annotations

The specialized chromatin located in the centromeric core region or the entire centromeric region in organisms with point centromeres, which is enriched for CENP-A-containing nucleosomes. This chromatin forms a 3-dimensional structure which provides a platform for kinetochore assembly and microtubule attachment.

Identifier: GO:0061638
Synonyms: centromeric core region chromatin; chromatin containing CENP-A
Parent terms: is a chromatin; part of chromosome, centromeric core domain
Child terms with annotated genes: CENP-A containing nucleosome (5)
Aspect: cellular component
Evidence codes: IEA electronic annotation

Genes annotated directly (1):
- CENPA (centromere protein A): located in, IEA

Further genes annotated to more specific terms (4):
H2AC4, H3-7, H4C1, H2BC11
